ECM22 (Ecm22p)
Saccharomyces cerevisiae, TFLink, small-scale evidence

Targets (25):
- ANB1 (translation elongation factor eIF-5A): quantitative reverse transcription pcr [Yeastract]; PMID 24170807, 16783004
- COX5B (cytochrome c oxidase subunit Vb): array technology/partial DNA sequence identification by hybridization,quantitative reverse transcription pcr [Yeastract]; PMID 24170807, 20385592, 16783004
- DAN1 (Dan1p): quantitative reverse transcription pcr [Yeastract]; PMID 24170807, 16783004
- DAN4 (Dan4p): quantitative reverse transcription pcr [Yeastract]; PMID 24170807, 16783004
- DST1 (transcription elongation factor DST1): tag visualisation by enzyme assay [Yeastract]; PMID 24170807, 26448198
- ERG10 (acetyl-CoA C-acetyltransferase): array technology/partial DNA sequence identification by hybridization,full identification by RNA sequencing,quantitative reverse transcription pcr [Yeastract]; PMID 24170807, 20385592, 30098030, 16783004
- ERG11 (sterol 14-demethylase): full identification by RNA sequencing,tag visualisation by enzyme assay [Yeastract]; PMID 24170807, 30098030, 26448198
- ERG2 (C-8 sterol isomerase ERG2): electrophoretic mobility shift assay,full identification by RNA sequencing,northern blot,quantitative reverse transcription pcr,tag visualisation by enzyme assay [Yeastract]; PMID 11533229, 16055745, 16783004, 24170807, 30098030
- ERG25 (methylsterol monooxygenase): array technology/partial DNA sequence identification by hybridization,full identification by RNA sequencing,northern blot [Yeastract]; PMID 24163365, 24170807, 30098030, 16880382
- ERG3 (C-5 sterol desaturase): array technology/partial DNA sequence identification by hybridization,chromatin immunoprecipitation array,full identification by RNA sequencing,northern blot,quantitative reverse transcription pcr,tag visualisation by enzyme assay [Yeastract]; PMID 11533229, 16055745, 16783004, 20385592, 16880382, 16709784 and 4 more
- FHN1 (Fhn1p): array technology/partial DNA sequence identification by hybridization,tag visualisation by enzyme assay [Yeastract]; PMID 24170807, 16880382, 26448198
- FLO11 (Flo11p): tag visualisation by enzyme assay [Yeastract]; PMID 24170807, 26448198
- IDI1 (isopentenyl-diphosphate delta-isomerase IDI1): array technology/partial DNA sequence identification by hybridization,quantitative reverse transcription pcr [Yeastract]; PMID 24170807, 16783004, 16880382
- IXR1 (DNA-binding transcription repressor IXR1): northern blot [Yeastract]; PMID 24170807, 19807692
- NCP1 (NADPH--hemoprotein reductase): tag visualisation by enzyme assay [Yeastract]; PMID 24170807, 26448198
- NPR1 (serine/threonine protein kinase NPR1): tag visualisation by enzyme assay [Yeastract]; PMID 24170807, 26448198
- PAU23 (seripauperin PAU23): array technology/partial DNA sequence identification by hybridization,quantitative reverse transcription pcr [Yeastract]; PMID 24170807, 16783004, 16880382
- PDR16 (phosphatidylinositol transporter): array technology/partial DNA sequence identification by hybridization,northern blot [Yeastract]; PMID 24170807, 16880382, 11943786
- PDR5 (ATP-binding cassette multidrug transporter PDR5): northern blot [Yeastract]; PMID 24170807, 11943786
- PRM1 (pheromone-regulated protein PRM1): array technology/partial DNA sequence identification by hybridization,tag visualisation by enzyme assay [Yeastract]; PMID 24170807, 16880382, 28986257
- PRM4 (pheromone-regulated protein PRM4): array technology/partial DNA sequence identification by hybridization,tag visualisation by enzyme assay [Yeastract]; PMID 24170807, 16880382, 28986257
- ROX1 (Rox1p): array technology/partial DNA sequence identification by hybridization,northern blot [Yeastract]; PMID 24170807, 16880382, 19807692
- SET4 (Set4p): array technology/partial DNA sequence identification by hybridization,western blot [Yeastract]; PMID 29263028, 24170807, 16880382
- TIR1 (GPI-anchored mannoprotein): quantitative reverse transcription pcr [Yeastract]; PMID 24170807, 16783004
- UPC2 (Upc2p): array technology/partial DNA sequence identification by hybridization,tag visualisation by enzyme assay [Yeastract]; PMID 16055745, 20385592, 24170807
